Set: KIN001-220
Species: Homo sapiens
Database: Harmonizome dataset LINCS KinomeScan Kinase Inhibitor Targets
Set type: small molecule
Association: kinase-small molecule associations by percent inhibition of kinase by small molecule
Measurement: chemical bioactivity

Genes (48):
- BMP2K (BMP2 inducible kinase)
- SLK (STE20 like kinase)
- RIOK3 (RIO kinase 3)
- AURKA (aurora kinase A)
- COQ8B (coenzyme Q8B)
- FLT3 (fms related receptor tyrosine kinase 3)
- AURKC (aurora kinase C)
- TNK1 (tyrosine kinase non receptor 1)
- ULK3 (unc-51 like kinase 3)
- PIP4K2B (phosphatidylinositol-5-phosphate 4-kinase type 2 beta)
- STK16 (serine/threonine kinase 16)
- IRAK3 (interleukin 1 receptor associated kinase 3)
- RET (ret proto-oncogene)
- SRPK1 (SRSF protein kinase 1)
- MERTK (MER proto-oncogene, tyrosine kinase)
- STK36 (serine/threonine kinase 36)
- AXL (AXL receptor tyrosine kinase)
- ACVR2A (activin A receptor type 2A)
- TXK (TXK tyrosine kinase)
- HIPK4 (homeodomain interacting protein kinase 4)
- NEK7 (NIMA related kinase 7)
- STK17A (serine/threonine kinase 17a)
- MAP3K20 (mitogen-activated protein kinase kinase kinase 20)
- HIPK1 (homeodomain interacting protein kinase 1)
- BMPR1B (bone morphogenetic protein receptor type 1B)
- DAPK1 (death associated protein kinase 1)
- MAP3K11 (mitogen-activated protein kinase kinase kinase 11)
- CLK2 (CDC like kinase 2)
- HIPK2 (homeodomain interacting protein kinase 2)
- DAPK3 (death associated protein kinase 3)
- CAMK1D (calcium/calmodulin dependent protein kinase ID)
- MKNK2 (MAPK interacting serine/threonine kinase 2)
- TBK1 (TANK binding kinase 1)
- GAK (cyclin G associated kinase)
- CSF1R (colony stimulating factor 1 receptor)
- LCK (LCK proto-oncogene, Src family tyrosine kinase)
- AAK1 (AP2 associated kinase 1)
- MAP3K10 (mitogen-activated protein kinase kinase kinase 10)
- FLT4 (fms related receptor tyrosine kinase 4)
- SRPK3 (SRSF protein kinase 3)
- CSNK2A2 (casein kinase 2 alpha 2)
- NEK5 (NIMA related kinase 5)
- NEK6 (NIMA related kinase 6)
- MET (MET proto-oncogene, receptor tyrosine kinase)
- GRK4 (G protein-coupled receptor kinase 4)
- LIMK1 (LIM domain kinase 1)
- TIE1 (tyrosine kinase with immunoglobulin like and EGF like domains 1)
- TNK2 (tyrosine kinase non receptor 2)
